Relations of Homo sapiens TERB2 in curated interaction databases, through Pathway Commons

TERB2 interacts with APP (BioGRID) [PMID 21832049]; MAJIN (IntAct/BioGRID) [PMID 32296183].